# HCC-95

Organism: Homo sapiens
Source: Enrichr library DepMap CRISPR GeneDependency CellLines 2023
Set type: genes whose CRISPR knockout reduces the fitness of a cancer cell line
Resource: https://depmap.org/

Genes (349):
AARS2, ABCA4, ABHD11, ACACA, ADAMTSL4, ADPGK, ADSS2, AGAP9, AHCYL1, AIFM1, AKIRIN1, ALX3, AMBRA1, AMFR, ANG, ANGPTL6, ANKRD54, ARF1, ATIC, ATP1B3, ATP5ME, ATXN7L3, AVPR1A, B3GNT3, BAP1,
BIRC6, BMF, BRD1, BRI3, BRMS1, BTAF1, C1QBP, C9orf78, CACNB3, CAD, CARS2, CD151, CD164, CDH24, CDK6, CENPP, CEP43, CEP97, CHP1, CKS2, CNOT7, CNOT9, COA3, COA5, COA7,
COG7, COQ2, COQ5, COX11, COX18, COX5B, COX6B1, COX6C, COXFA4, CPAMD8, CYC1, DARS2, DLST, DNAJB6, DRAP1, EAF1, EARS2, EBI3, EMC1, ENSA, EPC2, ERBB2, ERBB3, EXT1, EXTL3,
FAM50A, FARS2, FASN, FBXO42, FJX1, FLII, FMNL1, GAS1, GATC, GET4, GLRX5, GOLGA6L6, GOLGA8N, GPATCH1, GPI, GPR137, GPSM3, GRHL2, GRSF1, GUCA2A, GZMH, H1-7, H2AC8, HAO2, HAPLN2,
HAPLN4, HCCS, HECTD1, HEMK2, HEXIM1, HIGD2A, HJV, HNRNPAB, HNRNPD, HNRNPR, HNRNPUL2, HSD17B10, HSD17B12, HSF1, ICMT, IDH3A, IER3IP1, ILK, IMPDH2, ITGA3, ITGB1, KATNB1, KCNA10, KCNC4, KCND3,
KCNJ9, KEAP1, KIDINS220, KIF18B, KRTAP17-1, LAMTOR4, LARP1, LCE3A, LGALS7B, LIN37, LRRC37A2, LRRC37A3, LST1, LYSMD1, MAPRE1, MBTPS2, MCMBP, MED24, MEN1, METTL17, MINDY2, MKRN1, MOG, MPV17L2, MRE11,
MRM2, MRPL1, MRPL11, MRPL12, MRPL14, MRPL15, MRPL16, MRPL17, MRPL18, MRPL22, MRPL24, MRPL28, MRPL3, MRPL46, MRPL58, MRPL9, MRPS18B, MRPS18C, MRPS28, MRPS31, MRPS6, MTFMT, MUC20, MXRA7, MYBL2,
MYO10, MYO15A, NDE1, NDUFA1, NDUFA10, NDUFA13, NDUFA2, NDUFA5, NDUFA6, NDUFB11, NDUFB4, NDUFS2, NFE2L2, NFKBIE, NISCH, NME2, NMNAT1, NOA1, NUP58, NWD1, OLFML3, OR4C46, OR4K1, OR4N2, OTUD5,
PABIR1, PARS2, PDCD5, PDCL3, PDHX, PDSS1, PFAS, PFDN4, PI4KB, PIGH, PIK3R4, PITX1, PLEKHG2, PLEKHM1, PMM2, PMVK, POC1A, PPA2, PPP6C, PRKACA, PRORP, PSMG1, PTAR1, PTCD1, PTK2,
PYURF, QRSL1, RAB5C, RAB6A, RABIF, RB1CC1, RBM10, RBSN, RCC1L, RCHY1, RCOR2, RELA, RFK, RGP1, RGS9BP, RHOA, RNF168, RPE65, RPIA, RPRD1B, RPRD2, RPUSD3, RRAGA, SAMD4B, SCFD2,
SCNM1, SCO1, SCYL1, SELENBP1, SFTA2, SHMT1, SIRT2, SIX3, SLC25A33, SLC25A5, SLC30A9, SLC31A1, SLC35B2, SLC44A3, SLC4A7, SLC5A5, SMIM3, SMIM7, SNAI2, SOWAHC, SPMIP6, SREBF1, SSR2, STAMBP, STRIP1,
SUCO, SURF4, SYNCRIP, SYT7, TAPT1, TBC1D28, TBL1XR1, TCERG1, TEFM, TEKT4, TEN1, TFAP4, TFB1M, TGFBRAP1, TGIF1, TIMM17A, TIMM8A, TIPARP, TKT, TLN1, TM7SF2, TMEM107, TMEM131, TMEM242, TMEM53,
TNS3, TOR2A, TP63, TPM4, TRMT10C, TRNAU1AP, TROAP, TSLIG3B, TSLIG3C, TUFM, TUSC2, TWF2, TWNK, TYRO3, UBA5, UBA6, UBE2H, UBE2S, UBE2V1, UBR5, UFM1, UNC50, UQCC2, UQCR10, USE1,
USP15, USP18, USP19, VCL, VOPP1, VPS37C, VPS45, VPS52, VPS53, VPS54, VTI1B, WARS2, WDR45, WDR88, WWTR1, XPR1, XRCC2, ZFAND5, ZFP36L1, ZFP36L2, ZFX, ZNF143, ZNF593, ZNF687
